Organism: Arabidopsis thaliana
Source: Gene Ontology annotations
Aspect: biological process
Evidence codes: IMP mutant phenotype; TAS traceable author statement

Genes annotated directly (3):
- ARGAH2 (Arginase/deacetylase superfamily protein): acts upstream of or within, IMP PMID:22188168
- ALDH12A1 (aldehyde dehydrogenase 12A1): acts upstream of or within, TAS PMID:11532180
- AT5G46320 (MADS-box family protein): acts upstream of or within, IMP PMID:24218491

Further genes annotated to more specific terms (9):
ABA2, AT5G38710, BAC2, DELTA-OAT, ERD5, NAC042, P5CR, P5CS1, P5CS2

GO term: L-proline metabolic process
The chemical reactions and pathways involving proline (pyrrolidine-2-carboxylic acid), a chiral, cyclic, nonessential alpha-amino acid found in peptide linkage in proteins.
Identifier: GO:0006560
Synonyms: proline metabolism
Parent terms: is a proteinogenic amino acid metabolic process
Child terms with annotated genes: L-proline catabolic process (3); L-proline biosynthetic process (7)
